MLH3
Homo sapiens, miEAA, miRTarBase mature

microRNAs (4):
- hsa-miR-151a-3p
- hsa-miR-296-3p
- hsa-miR-484
- hsa-miR-615-3p
